Chromosome 8 trisomy 8q
Homo sapiens, Enrichr library Rare Diseases AutoRIF Gene Lists

Set type: genes associated with a disease
Resource: https://amp.pharm.mssm.edu/geneshot/

Genes (15):
ATM CBL CD1A CD2 CD4 CD5 CD7 CHAT CHD7 INS MYC NFRKB PTER TRPS1 VHL
